# TG(16:1(9Z)/24:1(15Z)/20:4(8Z,11Z,14Z,17Z))

Organism: Homo sapiens
Source: Harmonizome dataset HMDB Metabolites of Enzymes
Set type: metabolite
Association: protein-metabolite associations by manual literature curation
Measurement: association by literature curation

Genes (34):
- APOA1 (apolipoprotein A1)
- APOA4 (apolipoprotein A4)
- APOA5 (apolipoprotein A5)
- APOB (apolipoprotein B)
- APOC3 (apolipoprotein C3)
- APOE (apolipoprotein E)
- CD36 (CD36 molecule (CD36 blood group))
- CEL (carboxyl ester lipase)
- CES1 (carboxylesterase 1)
- CETP (cholesteryl ester transfer protein)
- CPT1A (carnitine palmitoyltransferase 1A)
- CPT1B (carnitine palmitoyltransferase 1B)
- CPT2 (carnitine palmitoyltransferase 2)
- DGAT1 (diacylglycerol O-acyltransferase 1)
- DGAT2 (diacylglycerol O-acyltransferase 2)
- LIPA (lipase A, lysosomal acid type)
- LIPC (lipase C, hepatic type)
- LIPE (lipase E, hormone sensitive type)
- LIPF (lipase F, gastric type)
- LIPG (lipase G, endothelial type)
- LPL (lipoprotein lipase)
- MGLL (monoglyceride lipase)
- MOGAT1 (monoacylglycerol O-acyltransferase 1)
- MOGAT2 (monoacylglycerol O-acyltransferase 2)
- MOGAT3 (monoacylglycerol O-acyltransferase 3)
- MTTP (microsomal triglyceride transfer protein)
- P4HB (prolyl 4-hydroxylase subunit beta)
- PLB1 (phospholipase B1)
- PNLIP (pancreatic lipase)
- PNLIPRP1 (pancreatic lipase related protein 1)
- PNLIPRP2 (pancreatic lipase related protein 2 (gene/pseudogene))
- PNPLA3 (patatin like domain 3, 1-acylglycerol-3-phosphate O-acyltransferase)
- PNPLA4 (patatin like domain 4, phospholipase and triacylglycerol lipase)
- SLC27A1 (solute carrier family 27 member 1)

Link: http://www.hmdb.ca/metabolites/HMDB48738
